Organism: Homo sapiens
Source: Harmonizome dataset DISEASES Text-mining Gene-Disease Association Evidence Scores
Set type: disease
Association: gene-disease associations from automated text-mining of biomedical literature
Measurement: association by text-mining

Genes (21):
MED12, CASK, IGBP1, PRKX, RCOR1, STXBP1, MYBPC1, DLG3, RPS6KA3, REST, YWHAE, BBOX1, MID2, ALAS2, CKM, AFF2, PTPA, COL4A5, L1CAM, FLNA, FMR1

Gene set: fg syndrome
An X-linked disease characterized by retardation, hyperactivity, hypotonia, broad thumbs, big first toes and a characteristic facial appearance including macrocephaly and has an X-linked recessive inheritance pattern. (Human Disease Ontology, DOID_14711)
